HCC827 Mitochondria M2 30609389
Homo sapiens, Enrichr library SubCell BarCode

Set type: proteins located in a subcellular compartment
Resource: http://www.subcellbarcode.org/

Genes (361):
ABCB10, ABCB7, ABCB8, ACAD9, ADCK1, ADCK2, ADCK5, AFG3L2, AGK, AGPAT5, AIFM1, AKAP1, AKIP1, ALDH1L1, ANTKMT, APOO, APOOL, ARL10, ARMC1, ARMC10, ARMCX1, ARMCX2, ARMCX3, ARMCX6, ATAD1,
ATAD3A, ATAD3B, ATP2B3, ATP5F1A, ATP5F1B, ATP5F1C, ATP5F1D, ATP5ME, ATP5MG, ATP5MK, ATP5PB, ATP5PD, ATP5PF, ATP5PO, ATPSCKMT, BAK1, BBC3, BCL2A1, BCL2L1, BCL2L13, BCS1L, BDH1, BNIP3, C5orf63, CARD19,
CCDC127, CCDC51, CCDC90B, CCSAP, CEBPZOS, CEP128, CEP152, CEP57, CEP63, CEP70, CHCHD1, CHCHD3, CHCHD4, CHCHD6, CHDH, CISD1, CISD3, CLDN4, COA1, COA3, COMTD1, COQ10B, COQ2, COQ8B, COX10,
COX11, COX14, COX16, COX18, COX20, COX4I1, COX5A, COX5B, COX6B1, COX6C, COX7A2, COX7A2L, COX7B, COX7C, COXFA4, COXFA4L3, CPT1A, CRLS1, CYB5R1, CYC1, DHODH, DHRS2, DMAC1, DMAC2, DMAC2L,
DNAJA3, DNAJC11, DNAJC19, DNAJC28, DNAJC30, ECSIT, EEPD1, ETFDH, EXD2, EXOG, FAM162A, FBXL4, FIS1, FOXRED1, FUNDC1, FUNDC2, GDAP1, GHITM, GPAM, GPD2, GTPBP8, HADHA, HADHB, HAX1, HCCS,
HGFAC, HKDC1, HSDL1, IFI27L2, IMMT, KIAA1191, KMO, KRT23, KRT6A, KRT72, LETM1, LETM2, LETMD1, LINC02693, LIPT1, MAIP1, MAOA, MAOB, MARCHF5, MAVS, MCL1, MCU, MCUB, MCUR1, MFF,
MFN1, MFN2, MGST3, MICOS13, MICU1, MICU2, MICU3, MIEF1, MIGA1, MIGA2, MIMS1, MIMS2, MISO1, MKKS, MPC2, MPV17, MPV17L2, MRS2, MT-ATP6, MT-CO1, MT-CO2, MT-CO3, MT-ND1, MT-ND2, MT-ND3,
MT-ND4, MT-ND6, MTARC1, MTARC2, MTCH1, MTCH2, MTFR1, MTFR1L, MTFR2, MTNAP1, MTPAP, MTX1, MTX2, MTX3, MUL1, MYO19, NDUFA10, NDUFA11, NDUFA12, NDUFA13, NDUFA3, NDUFA5, NDUFA6, NDUFA8, NDUFA9,
NDUFAF1, NDUFAF2, NDUFAF3, NDUFAF4, NDUFAF6, NDUFB1, NDUFB10, NDUFB11, NDUFB3, NDUFB4, NDUFB5, NDUFB6, NDUFB7, NDUFB8, NDUFB9, NDUFC1, NDUFC2, NDUFS1, NDUFS2, NDUFS3, NDUFS4, NDUFS5, NDUFS6, NDUFS7, NDUFS8,
NDUFV1, NDUFV3, NLRX1, NME3, NNT, OCIAD1, OCIAD2, ODF2, OMA1, OPA1, OXA1L, PARL, PDF, PET117, PGAM5, PGS1, PHB1, PHB2, PISD, PLD6, PLGRKT, PNPLA4, PRODH, PTPMT1, RANBP6,
RDH13, RHOT1, RHOT2, RMDN2, RMDN3, RMND1, ROMO1, SAMM50, SAXO6, SCCPDH, SCO1, SCO2, SDHA, SDHB, SDHC, SERAC1, SERPINB12, SETD9, SFXN1, SFXN2, SFXN3, SFXN4, SFXN5, SLC25A1, SLC25A10,
SLC25A11, SLC25A12, SLC25A13, SLC25A15, SLC25A16, SLC25A19, SLC25A20, SLC25A21, SLC25A22, SLC25A23, SLC25A24, SLC25A25, SLC25A29, SLC25A3, SLC25A32, SLC25A33, SLC25A35, SLC25A36, SLC25A39, SLC25A4, SLC25A40, SLC25A42, SLC25A43, SLC25A44, SLC25A46,
SLC25A5, SLC25A51, SLC25A6, SLC30A9, SMIM12, SMIM20, SNPH, SOD2, SPG7, SQOR, STOML2, SURF1, SYNJ2BP, TAMM41, TDRKH, TIMM10, TIMM17A, TIMM17B, TIMM21, TIMM22, TIMM29, TIMM44, TIMM50, TIMMDC1, TMEM11,
TMEM126A, TMEM126B, TMEM141, TMEM143, TMEM160, TMEM177, TMEM186, TMEM223, TMEM65, TMEM70, TOMM20, TOMM22, TOMM40, TOMM5, TOMM6, TOMM7, TOMM70, TRABD, TRAK1, TSPO, UQCC1, UQCC2, UQCC3, UQCC5, UQCC6,
UQCRB, UQCRC1, UQCRC2, UQCRFS1, UQCRH, UQCRQ, USP30, VDAC1, VDAC2, VDAC3, YME1L1
